Set: isoprenoid
Species: Homo sapiens
Database: Harmonizome dataset GeneRIF Biological Term Annotations
Set type: biological term
Association: gene-biological term associations from literature-supported statements describing functions of genes
Measurement: association by literature curation

Genes (12):
AKR1B10 APP COQ2 EPHX2 MIR122 MVK PLPP6 ROCK1 SMAD3 TLR2 TRDV2 TRGV9
